Organism: Macaca mulatta
Source: Gene Ontology annotations
Aspect: biological process
Evidence codes: IEA electronic annotation

Genes annotated directly (3):
- AVPR1B (arginine vasopressin receptor 1B): involved in, IEA
- LOC717517 (group 10 secretory phospholipase A2): involved in, IEA
- PLA2R1 (phospholipase A2 receptor 1): involved in, IEA

GO term: positive regulation of arachidonate secretion
Any process that increases the rate, frequency, or extent of arachidonic acid secretion, the controlled release of arachidonic acid from a cell or a tissue.
Identifier: GO:0090238
Synonyms: positive regulation of arachidonic acid secretion
Parent terms: is a positive regulation of icosanoid secretion; is a regulation of arachidonate secretion
Regulates: positively regulates arachidonate secretion
